# ZNF534 (zinc finger protein 534)

Organism: Homo sapiens
Source: ChEA3 tissue library, innate immunity
Content: genes co-expressed with the factor in samples of this tissue

Co-expressed genes (300):
RP1-197J16.1, OR2H4P, RP11-511B7.1, ACTRT1, ATP6V0E1P3, MTND4LP22, RP11-428G5.4, SPDYE14, TRAJ3, IGHV3-57, TRAJ4, MTND1P32, RPL23AP92, RP11-81H14.4, MTND3P10, RP11-73E17.3, RP11-111F5.6, MARK2P9, OMP, MTND2P2, CYP4Z2P, RP5-967N21.7, SLC6A19, AF186192.5, MSX2P1,
NF1P11, AMELX, RP11-812E19.9, KRTDAP, SFRP5, MTND4LP14, TVP23BP1, COX6CP14, RP11-480G7.2, RPS4XP10, CTD-2323K18.2, MTND4P9, AK3P3, MTCO3P43, RP11-815I9.5, SERPINA5, RPL9P2, RP11-90O23.1, NF1P6, OR1J1, RPL7P61, RP11-874G11.1, IGHV3OR16-8, RPS20P4, OR2AG2,
SNRPEP5, RP11-801G16.2, AC073410.1, RP11-304C12.4, ERVFRD-3, MTND4P26, GZMH, HMGN1P36, MTND5P26, AC064850.4, AC098614.1, MTND2P32, ZNF730, BMS1P21, RP11-101E5.7, RP11-20L24.1, RP4-566D2.1, BTBD6P1, IGBP1P4, RPL17P26, AC008850.3, CCDC197, PHACTR2P1, RP11-123C21.1, MROH5,
KRT18P63, IGFL3, IGHV3-71, OR1R1, TRAJ33, SLC5A8, IL12RB2, RPS7P4, TRAJ22, HCG4, AC010677.5, TRAJ42, PSMC1P9, OLIG3, TRGV1, RP11-681N23.1, TRAJ32, RP11-16L9.1, BUB1B-PAK6, ECEL1P2, CH17-212P11.4, CXADRP3, RAB41, TAFA1, RP11-744K17.8,
ST13P2, TRAV5, CD8B, EOMES, MYH8, Z98941.1, MTCO2P2, PRF1, C1orf146, NPM1P30, RP11-615J4.4, IGHV3-7, FTH1P22, PAIP1P1, ANTXRL, CD3D, CATSPER3, EMID1, KLRA1P, RP11-20I23.1, HMGB1P31, IGKV2-24, IGHV3-64, ANTXRLP1, MUC17,
RP11-630I5.1, PORCN, DCAF4L1, RP11-432B6.3, EIF4BP3, OR7E126P, GOLGA8IP, ACTG1P17, CTA-313A17.3, RP11-708L7.7, RRH, ATP5F1AP7, PSPC1P1, BTBD18, STXBP4, RPS14P4, CD96, ZNF565, FGFBP2, GUSBP5, BEND3, SPACA3, POLDIP3, RP11-366M4.15, CTC-457E21.5,
SERPINB5, PSTK, YWHABP2, DRD2, CD3G, RP11-505K9.4, AL355480.3, LGALS14, NACA2, IQUB, NPM1P18, VPREB1, ZNF69, HASPIN, KLRG1, EXOG, THEMIS, HNRNPA1P42, SNX5P1, HMGN2P17, JAKMIP1, CYCSP52, LAX1, LCK, ZNF257,
HNRNPA1P50, RP1-190J20.2, CTC-232H10.1, MCTS2, SPOUT1, TBC1D19, TREML3P, SUV39H1, GLMN, C1orf87, SLC39A5, ZFAND4, ZNF34, ERVFRD-1, CARNS1, RBFA, NPM1P21, RP11-400K9.1, ICOS, EXOSC3P1, ANKRD18EP, TMEM177, GRK1, RPL21P28, ATP5MC2P3,
AF131216.1, TRAJ31, RPS4XP14, ZNF16, GZMA, ZNF682, MCM2, TOMM20P2, CTD-2062A1.2, ZNF184, IL2RB, ATP2A1, CLDN6, RPS4XP11, IFT46, ZSCAN25, HNRNPA1P22, TRGV2, DHX35, ZNF174, PRSS40A, CD8A, SLBP, DLK2, RPS24P8,
FCRL5, PLS1, RP11-327P2.7, TIGD7, SYNE3, PNPLA5, PWP2, NPM1P17, AC005154.7, RP11-493L12.6, ZP2, DPY19L2P1, DTD2, ZNF878, SUMO1P3, ACAD10, KIAA1614, RPS19P3, GZMM, CTD-2623N2.3, NLE1, CYP21A1P, SHOC1, EIF2D, RPS13P2,
ZNF441, HNRNPA1P55, TRMT2A, DIMT1, CDH12P2, TPM3P6, CENPH, CTA-276O3.4, HOXA6, AC213203.1, TMEM185A, GLS2, LMAN2L, ZNF815P, HEMK2, UNC45B, CHRNA2, DHX40P1, SLC26A3, NPRL2, RPS18P6, CHTF18, SP4, ZNF812P, UTP15,
CTD-2651B20.4, AL022397.1, ZNF689, ITK, FNTB, WDR25, ADRB3, C5orf58, LSG1, CH17-39B16.1, ZC4H2, BMS1, SDCBP2, MCM3, RP11-167N24.3, RP11-567M21.3, MEIG1, ZNF182, POLR1B, RP11-686D22.7, RP11-128B16.5, ASZ1, PRR5L, PRR4, NUP85
